Gene set: Constitutive Signaling by NOTCH1 HD+PEST Domain Mutants
Species: Homo sapiens
Database: Harmonizome dataset Reactome Pathways 2014
Link: http://www.reactome.org/PathwayBrowser/#/R-HSA-2894862
Set type: pathway

Genes (57):
- HEYL (hes related family bHLH transcription factor with YRPW motif like)
- NOTCH1 (notch receptor 1)
- JAG2 (jagged canonical Notch ligand 2)
- UBA52 (ubiquitin A-52 residue ribosomal protein fusion product 1)
- NEURL1 (neuralized E3 ubiquitin protein ligase 1)
- HDAC3 (histone deacetylase 3)
- PSENEN (presenilin enhancer, gamma-secretase subunit)
- ADAM10 (ADAM metallopeptidase domain 10)
- RPS27A (ribosomal protein S27a)
- PSEN2 (presenilin 2)
- KAT2B (lysine acetyltransferase 2B)
- SNW1 (SNW domain containing 1)
- HDAC6 (histone deacetylase 6)
- ADAM17 (ADAM metallopeptidase domain 17)
- MIB1 (MIB E3 ubiquitin protein ligase 1)
- HDAC9 (histone deacetylase 9)
- APH1B (aph-1B gamma-secretase subunit)
- CCNC (cyclin C)
- MAML3 (mastermind like transcriptional coactivator 3)
- HDAC4 (histone deacetylase 4)
- RBX1 (ring-box 1)
- FBXW7 (F-box and WD repeat domain containing 7)
- CREBBP (CREB binding lysine acetyltransferase)
- NCOR2 (nuclear receptor corepressor 2)
- KAT2A (lysine acetyltransferase 2A)
- APH1A (aph-1A gamma-secretase subunit)
- RBPJ (recombination signal binding protein for immunoglobulin kappa J region)
- HDAC8 (histone deacetylase 8)
- MAMLD1 (mastermind like domain containing 1)
- UBB (ubiquitin B)
- CUL1 (cullin 1)
- CDK8 (cyclin dependent kinase 8)
- HDAC5 (histone deacetylase 5)
- HDAC1 (histone deacetylase 1)
- DLL4 (delta like canonical Notch ligand 4)
- MIB2 (MIB E3 ubiquitin protein ligase 2)
- MAML2 (mastermind like transcriptional coactivator 2)
- NCSTN (nicastrin)
- HES1 (hes family bHLH transcription factor 1)
- SKP1 (S-phase kinase associated protein 1)
- MAML1 (mastermind like transcriptional coactivator 1)
- UBC (ubiquitin C)
- TBL1XR1 (TBL1X/Y related 1)
- HDAC10 (histone deacetylase 10)
- DLL1 (delta like canonical Notch ligand 1)
- JAG1 (jagged canonical Notch ligand 1)
- HEY2 (hes related family bHLH transcription factor with YRPW motif 2)
- NCOR1 (nuclear receptor corepressor 1)
- TBL1X (transducin beta like 1 X-linked)
- HDAC2 (histone deacetylase 2)
- MYC (MYC proto-oncogene, bHLH transcription factor)
- NEURL1B (neuralized E3 ubiquitin protein ligase 1B)
- HDAC11 (histone deacetylase 11)
- HEY1 (hes related family bHLH transcription factor with YRPW motif 1)
- HES5 (hes family bHLH transcription factor 5)
- EP300 (EP300 lysine acetyltransferase)
- HDAC7 (histone deacetylase 7)
